Organism: Rattus norvegicus
Source: Rat Genome Database disease ontology annotations
Evidence codes: ISO sequence orthology

Genes annotated directly (1):
- Epo (erythropoietin): treatment, ISO PMID:22149012

Disease: Anastomotic Leak
Breakdown of the connection and subsequent leakage of effluent (fluids, secretions, air) from a SURGICAL ANASTOMOSIS of the digestive, respiratory, genitourinary, and cardiovascular systems. Most common leakages are from the breakdown of suture lines in gastrointestinal or bowel anastomosis.
Identifier: DOID:9006839
Synonyms: Anastomotic Leakage; Anastomotic Leakages; Anastomotic Leaks
Parent terms: is a Postoperative Complications
